# N-acetylmuramoyl-L-alanine amidase activity

Organism: Danio rerio
Source: Gene Ontology annotations
Aspect: molecular function
Evidence codes: IBA biological aspect of ancestor; IDA direct assay; IEA electronic annotation

Catalysis of the hydrolysis of the link between N-acetylmuramoyl residues and L-amino acid residues in certain bacterial cell-wall glycopeptides.

Genes annotated directly (1):
- pglyrp6 (peptidoglycan recognition protein 6): enables, IDA PMID:17892854; IEA; IBA

Identifier: GO:0008745
Parent terms: is a hydrolase activity, acting on carbon-nitrogen (but not peptide) bonds, in linear amides; is a peptidoglycan muralytic activity
